Organism: Saccharomyces cerevisiae S288C
Source: Saccharomyces Genome Database phenotype annotations

Genes whose perturbation gives this phenotype (1):
- HAM1 (nucleoside triphosphate pyrophosphohydrolase HAM1): null, classical genetics PMID:17899088

Phenotype: resistance to chemicals: decreased (5-bromo-2'-deoxyuridine)
Parent terms: is a resistance to chemicals: decreased
